sex chromosome
Homo sapiens, Harmonizome dataset GO Cellular Component Annotations 2015

A chromosome involved in sex determination. (Gene Ontology, GO_0000803)

Link: http://amigo.geneontology.org/amigo/term/GO:0000803
Set type: cellular component

Genes (19):
- SMCHD1 (structural maintenance of chromosomes flexible hinge domain containing 1)
- SMARCC1 (SWI/SNF related BAF chromatin remodeling complex subunit C1)
- H2AZ1 (H2A.Z variant histone 1)
- CDK2 (cyclin dependent kinase 2)
- RAD18 (RAD18 E3 ubiquitin protein ligase)
- UBE2A (ubiquitin conjugating enzyme E2 A)
- MACROH2A1 (macroH2A.1 histone)
- ATR (ATR checkpoint kinase)
- DNMT3A (DNA methyltransferase 3 alpha)
- SMARCB1 (SWI/SNF related BAF chromatin remodeling complex subunit B1)
- ESCO2 (establishment of sister chromatid cohesion N-acetyltransferase 2)
- BIRC2 (baculoviral IAP repeat containing 2)
- PBX4 (PBX homeobox 4)
- MACROH2A2 (macroH2A.2 histone)
- H2AX (H2A.X variant histone)
- SIN3B (SIN3 transcription regulator family member B)
- MAEL (maelstrom spermatogenic transposon silencer)
- UBE2B (ubiquitin conjugating enzyme E2 B)
- DMRTC2 (DMRT like family C2)
